GO term: positive regulation of SREBP signaling pathway
Species: Schizosaccharomyces pombe
Database: Gene Ontology annotations
Description: Any process that activates or increases the frequency, rate or extent of the SREBP signaling pathway.
Identifier: GO:2000640
Synonyms: positive regulation of SREBP-mediated signaling pathway; positive regulation of SREBP-mediated signalling pathway
Parent terms: is a positive regulation of intracellular signal transduction; is a regulation of SREBP signaling pathway
Regulates: positively regulates SREBP signaling pathway
Aspect: biological process
Evidence codes: IBA biological aspect of ancestor; IMP mutant phenotype

Genes annotated directly (1):
- nro1 (protein Nro1): involved in, IMP (part of cellular response to hypoxia) PMID:22017871; IMP (happens during cellular response to hypoxia) PMID:29083304; IBA
